High grade B-cell lymphoma with MYC and/ or BCL2 and/or BCL6 rearrangement ORPHA:480541
Homo sapiens, Enrichr library Orphanet Augmented 2021

Set type: genes associated with a disease
Resource: http://www.orphadata.org/

Genes (103):
ADGRE5, AKNA, ALOX5AP, APBB1IP, APOBR, ARHGAP25, ARHGAP30, ARHGAP9, ARID5A, ARRDC2, BCL2, BCL6, BTN3A1, BTN3A3, CCR2, CCR7, CD2, CD28, CD37, CD3E, CD48, CD5, CD53, CSF2RB, CST7,
CYTH1, CYTH4, CYTIP, DOCK8, DPEP2, EVI2B, FCMR, FGR, FMNL1, GIMAP2, GPR132, GPR174, GPR65, HCLS1, HECA, ICOS, IKZF1, IL10RA, IL16, IL18RAP, IL2RG, IRF1, ITGAL, ITGB2, ITGB7,
JAML, LAPTM5, LSP1, LY9, MYC, MYO1F, MYO1G, NCF1, NCF1B, NCF1C, NCF4, NCKAP1L, NFKB1, NKG7, NLRC5, OSM, P2RY10, P2RY8, PARVG, PLEK, PSTPIP1, PTGER4, PTPN22, PTPRC, RASAL3,
RASSF5, RCSD1, S1PR4, SASH3, SELL, SELPLG, SLAMF1, SLAMF6, SNX20, SP110, SPI1, STK10, STK17B, STX11, TAGAP, TASL, TBC1D10C, TBX21, TIPE2, TLR1, TMC8, TNFSF8, TRAF3IP3, TRAT1, VAV1,
VNN2, WAS, ZFP36
